# gallbladder disease

Organism: Rattus norvegicus
Source: Alliance of Genome Resources disease annotations
Evidence codes: IEA electronic annotation

A gastrointestinal system disease that is located in the gallbladder.

Associated genes (29):
- Nat3 (N-acetyltransferase 3): implicated via orthology, IEA based on NAT2 (Hsa)
- Met (MET proto-oncogene, receptor tyrosine kinase): marker via orthology, IEA based on MET (Hsa)
- Muc4 (mucin 4, cell surface associated): marker via orthology, IEA based on MUC4 (Hsa)
- Il1b (interleukin 1 beta): implicated via orthology, IEA based on IL1B (Hsa)
- Mgmt (O-6-methylguanine-DNA methyltransferase): marker via orthology, IEA based on MGMT (Hsa) | implicated via orthology, IEA based on MGMT (Hsa)
- Nat1 (N-acetyltransferase 1): implicated via orthology, IEA based on NAT2 (Hsa)
- Erbb3 (erb-b2 receptor tyrosine kinase 3): implicated via orthology, IEA based on ERBB3 (Hsa)
- Muc2 (mucin 2, oligomeric mucus/gel-forming): marker via orthology, IEA based on MUC2 (Hsa)
- Fscn1 (fascin actin-bundling protein 1): marker via orthology, IEA based on FSCN1 (Hsa)
- Muc16 (mucin 16, cell surface associated): marker via orthology, IEA based on MUC16 (Hsa)
- Apc (APC regulator of WNT signaling pathway): implicated via orthology, IEA based on APC (Hsa)
- Ptgs2 (prostaglandin-endoperoxide synthase 2): marker via orthology, IEA based on PTGS2 (Hsa) | implicated via orthology, IEA based on PTGS2 (Hsa)
- Hgf (hepatocyte growth factor): implicated via orthology, IEA based on HGF (Hsa)
- Nat2 (N-acetyltransferase 2): implicated via orthology, IEA based on NAT2 (Hsa)
- Nos2 (nitric oxide synthase 2): marker via orthology, IEA based on NOS2 (Hsa)
- Muc6 (mucin 6, oligomeric mucus/gel-forming): marker via orthology, IEA based on MUC6 (Hsa)
- Tgfb1 (transforming growth factor, beta 1): implicated via orthology, IEA based on TGFB1 (Hsa)
- Muc5ac (mucin 5AC, oligomeric mucus/gel-forming): marker via orthology, IEA based on MUC5AC (Hsa)
- Runx3 (RUNX family transcription factor 3): implicated via orthology, IEA based on RUNX3 (Hsa)
- Ncam1 (neural cell adhesion molecule 1): marker via orthology, IEA based on NCAM1 (Hsa)
- Il4r (interleukin 4 receptor): marker via orthology, IEA based on IL4R (Hsa)
- Ercc2 (ERCC excision repair 2, TFIIH core complex helicase subunit): implicated via orthology, IEA based on ERCC2 (Hsa)
- Gstp1 (glutathione S-transferase pi 1): implicated via orthology, IEA based on GSTP1 (Hsa)
- Mmp2 (matrix metallopeptidase 2): marker via orthology, IEA based on MMP2 (Hsa)
- Faslg (Fas ligand): marker via orthology, IEA based on FASLG (Hsa)
- Muc1 (mucin 1, cell surface associated): marker via orthology, IEA based on MUC1 (Hsa)
- Thbs1 (thrombospondin 1): marker via orthology, IEA based on THBS1 (Hsa)
- Fgf2 (fibroblast growth factor 2): marker via orthology, IEA based on FGF2 (Hsa)
- Ogg1 (8-oxoguanine DNA glycosylase): implicated via orthology, IEA based on OGG1 (Hsa)

Further genes annotated to more specific terms (51):
Egf, Clptm1l, Ifitm1, Gpx3, Rac1, Cyp17a1, Abo2, Tjp1, Ccr5, Pot1b, Cftr, Mtus1, Apob, Rbp4, Mir192, Tgfa, Lrp1b, Cckar, Junb, Keap1, Actr3, Calr, Cfl1, Tert, Birc3,
Cdk1, Cyp1a1, Abcb4, Ptch1, Gli1, Ubr5, Rictor, Antxr1, Il10, Smad4, Bub1b, Ddr2, Ugt1a1, Xrcc1, Ace, Abo, Axin2, Gstm1, Apoe, Dpyd, Pot1, Abo3, Gstm2, Tymp, Pla2g2a,
Mir155

Identifier: DOID:0060262
Synonyms: gall bladder disease; Gall Bladder Diseases; gallbladder diseases
Parent terms: is a biliary tract disease
Child terms with annotated genes: cholelithiasis (10); opisthorchiasis (2); Gallbladder Neoplasms (43); Gallbladder Disease 1 (3)
